# LINC01894

Organism: Homo sapiens
Source: Enrichr library lncHUB lncRNA Co-Expression
Set type: genes whose expression correlates most with the named gene across public RNA-seq samples
Resource: https://amp.pharm.mssm.edu/lnchub/

Genes (100):
- ABCA9 (ATP binding cassette subfamily A member 9)
- ADAMTS5 (ADAM metallopeptidase with thrombospondin type 1 motif 5)
- AHCYL1 (adenosylhomocysteinase like 1)
- ANGPTL2 (angiopoietin like 2)
- ARHGEF6 (Rac/Cdc42 guanine nucleotide exchange factor 6)
- ATP1A2 (ATPase Na+/K+ transporting subunit alpha 2)
- ATP1B2 (ATPase Na+/K+ transporting subunit beta 2)
- BAALC (BAALC binder of MAP3K1 and KLF4)
- BEND6 (BEN domain containing 6)
- C1QTNF2 (C1q and TNF related 2)
- CCDC163 (CCDC163 homolog)
- CD248 (CD248 molecule)
- CD99 (CD99 molecule (Xg blood group))
- CDKN2C (cyclin dependent kinase inhibitor 2C)
- CERS1 (ceramide synthase 1)
- CNN3 (calponin 3)
- CNTNAP1 (contactin associated protein 1)
- CORO2B (coronin 2B)
- CSRP2 (cysteine and glycine rich protein 2)
- CTNND2 (catenin delta 2)
- DBX2 (developing brain homeobox 2)
- DCLK1 (doublecortin like kinase 1)
- DCN (decorin)
- DDR2 (discoidin domain receptor tyrosine kinase 2)
- DENND2A (DENN domain containing 2A)
- DENND5A (DENN domain containing 5A)
- DPYSL2 (dihydropyrimidinase like 2)
- DTNA (dystrobrevin alpha)
- EBF1 (EBF transcription factor 1)
- EPB41L2 (erythrocyte membrane protein band 4.1 like 2)
- FAM107A (family with sequence similarity 107 member A)
- FAM180B (family with sequence similarity 180 member B)
- FAM229B (family with sequence similarity 229 member B)
- FBN1 (fibrillin 1)
- FEZ1 (fasciculation and elongation protein zeta 1)
- FEZ2 (fasciculation and elongation protein zeta 2)
- FGF1 (fibroblast growth factor 1)
- FIBIN (fin bud initiation factor homolog)
- FMN2 (formin 2)
- FYN (FYN proto-oncogene, Src family tyrosine kinase)
- GDF1 (growth differentiation factor 1)
- GFAP (glial fibrillary acidic protein)
- GNA12 (G protein subunit alpha 12)
- GPR34 (G protein-coupled receptor 34)
- GPR37L1 (G protein-coupled receptor 37 like 1)
- HEPACAM (hepatic and glial cell adhesion molecule)
- HEPN1 (hepatocellular carcinoma, down-regulated 1)
- HSPA12B (heat shock protein family A (Hsp70) member 12B)
- IGDCC4 (immunoglobulin superfamily DCC subclass member 4)
- IL17D (interleukin 17D)
- INKA2 (inka box actin regulator 2)
- IQCJ-SCHIP1 (IQCJ-SCHIP1 readthrough)
- JAM2 (junctional adhesion molecule 2)
- LAMA2 (laminin subunit alpha 2)
- LLGL1 (LLGL scribble cell polarity complex component 1)
- LPAR1 (lysophosphatidic acid receptor 1)
- LRP1 (LDL receptor related protein 1)
- LRRC17 (leucine rich repeat containing 17)
- MAGI2 (membrane associated guanylate kinase, WW and PDZ domain containing 2)
- MAP4 (microtubule associated protein 4)
- MAPK4 (mitogen-activated protein kinase 4)
- MFAP4 (microfibril associated protein 4)
- MLC1 (modulator of VRAC current 1)
- NFIX (nuclear factor I X)
- OGFRL1 (opioid growth factor receptor like 1)
- PAX6 (paired box 6)
- PDE4DIP (phosphodiesterase 4D interacting protein)
- PLPP7 (phospholipid phosphatase 7 (inactive))
- PMP22 (peripheral myelin protein 22)
- PON2 (paraoxonase 2)
- PRRX1 (paired related homeobox 1)
- PSRC1 (proline and serine rich coiled-coil 1)
- QKI (QKI, KH domain containing RNA binding)
- RAB28 (RAB28, member RAS oncogene family)
- RAB41 (RAB41, member RAS oncogene family)
- RFX4 (regulatory factor X4)
- RGMA (repulsive guidance molecule BMP co-receptor a)
- SASH1 (SAM and SH3 domain containing 1)
- SCARA5 (scavenger receptor class A member 5)
- SCHIP1 (schwannomin interacting protein 1)
- SCRG1 (stimulator of chondrogenesis 1)
- SEPTIN7 (septin 7)
- SGCG (sarcoglycan gamma)
- SH3BGR (SH3 domain binding glutamate rich protein)
- SLC1A3 (solute carrier family 1 member 3)
- SLC25A53 (solute carrier family 25 member 53)
- SLCO1C1 (solute carrier organic anion transporter family member 1C1)
- SNN (stannin)
- SNX3 (sorting nexin 3)
- SPARC (secreted protein acidic and cysteine rich)
- SPARCL1 (SPARC like 1)
- SRPX (sushi repeat containing protein X-linked)
- TPST1 (tyrosylprotein sulfotransferase 1)
- TRIL (TLR4 interactor with leucine rich repeats)
- TSC22D4 (TSC22 domain family member 4)
- TUBA1A (tubulin alpha 1a)
- TXLNB (taxilin beta)
- VASH2 (vasohibin 2)
- VEGFD (vascular endothelial growth factor D)
- ZNF521 (zinc finger protein 521)
